CADPS2 (Homo sapiens): relations recorded in curated interaction databases

CADPS2 interacts with ASB12 (BioGRID) [PMID 24337577]; ASB6 (BioGRID) [PMID 24337577]; BDNF (HPRD) [PMID 14715936]; CLUAP1 (BioGRID) [PMID 29615496]; CTBP1 (IntAct) [PMID 31041561]; DMD (HPRD) [PMID 12659812]; DRD2 (HPRD) [PMID 15857609]; INSIG1 (BioGRID) [PMID 32322062]; MEGF10 (IntAct/HPRD) [PMID 12421765, 14681467]; SAXO5 (IntAct/BioGRID) [PMID 28514442, 33961781]; SF3B3 (BioGRID) [PMID 35831314]; SRPK2 (BioGRID) [PMID 26167880]; TSPOAP1 (BioGRID) [PMID 24722188]; TTC3 (IntAct) [PMID 35914814]; UBE2D1 (IntAct/BioGRID) [PMID 19690564]; UBE2D2 (IntAct/BioGRID) [PMID 19690564]; UBE2D3 (IntAct/BioGRID) [PMID 19690564]; UBE2D4 (IntAct/BioGRID) [PMID 19690564]; UBE2E1 (IntAct/BioGRID) [PMID 19690564]; UBE2E3 (IntAct/BioGRID) [PMID 19690564]; UBE2N (IntAct/BioGRID) [PMID 19690564]; UBE2U (IntAct/BioGRID) [PMID 19690564]; UBE2W (IntAct/BioGRID) [PMID 19690564]; WDR4 (IntAct) [PMID 35914814]; ZRANB1 (BioGRID) [PMID 35944360].